Gene set: negative regulation of axon guidance (GO:1902668)
Species: Caenorhabditis elegans
Database: WormEnrichr library Coexpression Predicted GO Biological Process 2018
Set type: genes predicted for the term from their co-expression with genes already linked to it

Genes (200):
grh-1 tpa-1 eef-1A.2 cst-2 unc-70 pat-2 mlk-1 sec-16A.2 snf-1 unc-104 ptrn-1 sem-4 unc-52 mig-10 syg-1 chd-3 spc-1 nid-1 ddr-1 jac-1 ten-1 unc-68 sma-9 kin-29 hda-4
lrp-1 zag-1 hlb-1 unc-5 che-3 vab-1 sax-3 ajm-1 B0198.3 epi-1 lam-2 set-16 egl-10 gap-1 bug-1 cfi-1 F47G4.4 pac-1 mig-15 unc-16 sdc-3 pry-1 fmi-1 unc-53 hbl-1
madd-2 rgl-1 che-12 col-99 Y67D8C.9 F14B4.1 acy-3 par-1 atf-2 unc-112 zfp-1 unc-6 daf-3 deb-1 acr-8 cbp-1 myrf-2 hgap-2 syd-2 unc-44 gldi-7 jmjd-3.1 lam-1 apa-2 exc-5
gap-2 stn-1 zoo-1 emb-9 nab-1 shn-1 exc-7 unc-116 C14B9.2 ebax-1 sel-2 cam-1 slo-1 hif-1 acy-1 let-805 aex-3 gbb-1 unc-51 eps-8 crb-1 rbc-1 unc-41 tol-1 egl-8
lin-59 alg-1 ZC190.4 frm-2 ced-11 R09E10.5 egl-30 let-2 cdh-4 tmc-1 gck-4 lrk-1 unc-13 gid-2 ttx-1 tsp-14 tbc-11 unc-82 egl-19 vab-19 gpb-1 egl-46 egl-2 lrp-2 uggt-1
src-1 lad-2 mca-3 magi-1 grdn-1 frm-3 plc-1 dgk-1 syd-1 jph-1 vab-10 sax-7 nlg-1 let-526 unc-83 egl-44 dlg-1 clec-78 bicd-1 pezo-1 unc-36 daf-8 apl-1 toca-1 unc-73
plx-2 sad-1 rpm-1 mig-6 twk-11 ptp-3 mapk-15 ssl-1 lgl-1 syg-2 dre-1 lrch-1 dep-1 coh-1 blmp-1 cdh-3 dys-1 ace-2 unc-2 col-76 F43B10.1 plx-1 tln-1 nsy-1 mrp-1
kpc-1 slt-1 daf-19 unc-79 lin-2 unc-33 ldb-1 tub-2 lin-14 sma-1 elks-1 klc-2 unc-10 vps-50 lin-17 uig-1 afd-1 pat-3 atgp-1 aat-3 T04B8.5 egl-15 rrc-1 zfh-2 sup-37
